Organism: Gallus gallus
Source: Gene Ontology annotations
Aspect: biological process
Evidence codes: IEA electronic annotation

Genes annotated directly (1):
- SLC24A4 (solute carrier family 24 member 4): involved in, IEA

GO term: photoresponse recovery
The processes required for a photoreceptor to recover, following light activation, so that it can respond to a subsequent light stimulus. Photoreceptor recovery requires the shutoff of active participants in the phototransduction cascade, including the visual pigment and downstream signal transducers.
Identifier: GO:0036368
Parent terms: is a response to light stimulus
